# cholangitis

Organism: Drosophila melanogaster
Source: Alliance of Genome Resources disease annotations
Evidence codes: IEA electronic annotation

A bile duct disease that is an inflammation of the bile duct.

Associated genes (2):
- Hr96 (Hormone receptor-like in 96): marker via orthology, IEA based on VDR (Hsa)
- Ras85D (Ras oncogene at 85D): marker via orthology, IEA based on NRAS (Hsa)

Further genes annotated to more specific terms (5):
- AkhR (Adipokinetic hormone receptor)
- CG10226 (uncharacterized protein)
- Mdr49 (Multi drug resistance 49)
- Mdr50 (Multi drug resistance 50)
- Mdr65 (Multi drug resistance 65)

Identifier: DOID:9446
Synonyms: cholangitides
Parent terms: is a bile duct disease
Child terms with annotated genes: sclerosing cholangitis (6)
